FBXL4
Homo sapiens, Enrichr library BioPlex 2017

Set type: proteins that physically interact with the named protein or belong to its complex
Resource: http://bioplex.hms.harvard.edu/

Genes (32):
- TTC9C (tetratricopeptide repeat domain 9C)
- SELENBP1 (selenium binding protein 1)
- BBS7 (Bardet-Biedl syndrome 7)
- PLCD1 (phospholipase C delta 1)
- LRRC15 (leucine rich repeat containing 15)
- PADI3 (peptidyl arginine deiminase 3)
- LYG2 (lysozyme g2)
- ODAD3 (outer dynein arm docking complex subunit 3)
- GPNMB (glycoprotein nmb)
- DSG4 (desmoglein 4)
- SERPINB5 (serpin family B member 5)
- PKP3 (plakophilin 3)
- SUN2 (Sad1 and UNC84 domain containing 2)
- CRYBG1 (crystallin beta-gamma domain containing 1)
- HEPHL1 (hephaestin like 1)
- S100A3 (S100 calcium binding protein A3)
- CALML3 (calmodulin like 3)
- TGM3 (transglutaminase 3)
- LGALS3 (galectin 3)
- ATG9B (autophagy related 9B)
- PROCR (protein C receptor)
- CALHM4 (calcium homeostasis modulator family member 4)
- LPCAT3 (lysophosphatidylcholine acyltransferase 3)
- DUSP14 (dual specificity phosphatase 14)
- DNASE1L2 (deoxyribonuclease 1 like 2)
- CNPY2 (canopy FGF signaling regulator 2)
- NEU2 (neuraminidase 2)
- PKP1 (plakophilin 1)
- VSIG8 (V-set and immunoglobulin domain containing 8)
- CRAT (carnitine O-acetyltransferase)
- TRIM29 (tripartite motif containing 29)
- ACP3 (acid phosphatase 3)
